# nucleus-vacuole junction

Organism: Gallus gallus
Source: Gene Ontology annotations
Aspect: cellular component
Evidence codes: IBA biological aspect of ancestor

An organelle membrane contact site formed between the vacuole membrane and the outer nuclear membrane. In S. cerevisiae these contacts are mediated through direct physical interaction between Vac8p and Nvj1p.

Genes annotated directly (1):
- PIK3R4 (phosphoinositide-3-kinase regulatory subunit 4): is active in, IBA

Identifier: GO:0071561
Synonyms: nucleus-vacuole membrane contact site; NV junction; NVJ
Parent terms: is a organelle membrane contact site
